Organism: Mus musculus
Source: Mouse Genome Informatics, Mammalian Phenotype annotations of single-gene genotypes

Genes whose perturbation gives this phenotype (1):
- Sox18 (SRY (sex determining region Y)-box 18): Sox18<Ra>/Sox18<+>

Phenotype: intestinal fibrosis
formation of fibrous tissue in any part of the intestine as a result of repair or a reactive process
Identifier: MP:0011748
Synonyms: intestinal adhesions; intestinal synechia
Parent terms: is a abnormal intestine morphology
